# Melanocortin receptors

Organism: Homo sapiens
Source: HGNC gene groups

Melanocortin receptors are members of the rhodopsin family of 7-transmembrane G protein-coupled receptors.  There are five known members of the melanocortin receptor system each with differing specificities for melanocortins :   MC1R. MC1R is associated with pigmentation genetics.  MC2R. MC2R is also known as the ACTH receptor or corticotropin receptor because it is specific for ACTH alone.  MC3R. MC3R  MC4R. Defects in MC4R are a cause of autosomal dominant obesity, accounting for 6% of all cases of early-onset obesity.   MC5R. MC5R   These receptors are inhibited by endogenous inverse agonists agouti signalling peptide and agouti-related peptide, and activated by synthetic (i.e. afamelanotide ) and endogenous agonist melanocyte-stimulating hormones.

Members (5):
MC1R, MC5R, MC2R, MC4R, MC3R

Identifier: HGNC group 236
Parent terms: subgroup of Peptide receptors
